Organism: Homo sapiens
Source: Gene Ontology annotations
Aspect: biological process
Evidence codes: IBA biological aspect of ancestor; IDA direct assay; IEA electronic annotation; IMP mutant phenotype

Genes annotated directly (6):
- HSP90AA1 (heat shock protein 90 alpha family class A member 1): involved in, IDA (causally upstream of telomere maintenance via telomerase) PMID:10197982; IEA
- HSP90AB1 (heat shock protein 90 alpha family class B member 1): involved in, IDA (causally upstream of telomere maintenance via telomerase) PMID:10197982; IEA
- HSP90AB3P (heat shock protein 90 alpha family class B member 3, pseudogene): involved in, IEA
- NAF1 (nuclear assembly factor 1 ribonucleoprotein): involved in, IMP (causally upstream of positive regulation of telomere maintenance via telomerase) PMID:27510903
- NVL (nuclear VCP like): involved in, IMP (causally upstream of positive regulation of telomere maintenance) PMID:22226966
- PTGES3 (prostaglandin E synthase 3): involved in, IDA (causally upstream of telomere maintenance via telomerase) PMID:10197982; IBA; IEA

GO term: telomerase holoenzyme complex assembly
The aggregation, arrangement and bonding together of a set of components to form a telomerase holoenzyme complex.
Identifier: GO:1905323
Synonyms: telomerase holoenzyme complex formation
Parent terms: is a protein-RNA complex assembly
